GO term: regulation of capsule organization
Species: Escherichia coli K-12
Database: Gene Ontology annotations
Description: Any process that modulates the frequency, rate or extent of capsule organization.
Identifier: GO:1901913
Synonyms: regulation of capsule organisation
Parent terms: is a regulation of cellular component organization
Regulates: regulates capsule organization
Aspect: biological process
Evidence codes: IDA direct assay

Genes annotated directly (2):
- rcsB (DNA-binding transcriptional activator RcsB): involved in, IDA PMID:10702265
- rcsA (DNA-binding transcriptional activator RcsA): involved in, IDA PMID:10702265

Complexes and other annotated entities (1):
- rcsAB DNA-binding transcription factor complex: involved in, IDA PMID:10702265
